# H3K27ac_CD14-positive monocyte_hg19_1 (part 4 of 4)

Organism: Homo sapiens
Source: Harmonizome dataset ENCODE Histone Modification Site Profiles
Set type: histone modification site profile
Association: gene-histone modification site profile associations by modification of histone near gene in cell line
Measurement: histone DNA-binding by ChIP-seq

Genes, continued:
SLC68A1, SLC6A12, SLC6A9, SLC71A1, SLC71A2, SLC71A3P, SLC7A1, SLC7A11, SLC7A5, SLC7A5P1, SLC7A5P2, SLC7A6, SLC7A6OS, SLC8A1, SLC8B1, SLC9A3-OT1, SLC9A6, SLC9A7, SLC9A7P1, SLC9A8, SLC9A9, SLC9B1, SLC9C1, SLC9C2, SLC9D1,
SLCO4C1, SLCO5A1, SLEAR, SLED1, SLF1, SLF2, SLFN11, SLFN12, SLFN12L, SLFN13, SLFN5, SLIRP, SLIRP-OT1, SLK, SLMAP, SLMO2-ATP5E, SLPI, SLTM, SLU7, SLX4, SLX4IP, SMAD1, SMAD2, SMAD5, SMAD5-AS1,
SMAD6, SMAD7, SMAP1, SMARCA2, SMARCA4, SMARCAD1, SMARCAL1, SMARCB1, SMARCC1, SMARCC2, SMARCD1, SMARCD2, SMARCE1, SMC1A, SMC1B, SMC2, SMC3, SMC5, SMC6, SMCHD1, SMDT1, SMG1, SMG6, SMG8, SMG9,
SMIM12, SMIM13, SMIM14, SMIM15, SMIM19, SMIM20, SMIM26, SMIM29, SMIM7, SMIM8, SMOX, SMPD1, SMPD2, SMPD4, SMPDL3A, SMS, SMTN, SMU1, SMURF1, SMURF2, SMYD2, SMYD3, SMYD4, SNAI1, SNAI3,
SNAP29, SNAP47, SNAPC1, SNAPC2, SNAPC4, SNAPC5, SNAPIN, SNCA, SNED1, SNF8, SNHG1, SNHG10, SNHG11, SNHG12, SNHG20, SNHG28, SNHG29, SNHG32, SNHG4, SNHG6, SNHG7, SNHG8, SNHG9, SNIP1, SNN,
SNORA10, SNORA11B, SNORA13, SNORA14A, SNORA14B, SNORA15, SNORA16A, SNORA16B, SNORA17A, SNORA17B, SNORA19, SNORA21, SNORA24, SNORA26, SNORA27, SNORA28, SNORA29, SNORA33, SNORA38, SNORA3A, SNORA3B, SNORA4, SNORA44, SNORA50C, SNORA52,
SNORA55, SNORA56, SNORA57, SNORA5B, SNORA6, SNORA60, SNORA61, SNORA62, SNORA63, SNORA64, SNORA66, SNORA67, SNORA70, SNORA71A, SNORA71B, SNORA71D, SNORA71E, SNORA72, SNORA75, SNORA78, SNORA79, SNORA7A, SNORA7B, SNORA80A, SNORA80B,
SNORA81, SNORA84, SNORD10, SNORD100, SNORD101, SNORD102, SNORD103A, SNORD103B, SNORD103C, SNORD104, SNORD105, SNORD11, SNORD110, SNORD111B, SNORD117, SNORD11B, SNORD12, SNORD121B, SNORD12B, SNORD12C, SNORD138, SNORD139, SNORD15A, SNORD15B, SNORD16,
SNORD17, SNORD18A, SNORD18B, SNORD18C, SNORD19, SNORD19B, SNORD1C, SNORD2, SNORD20, SNORD21, SNORD22, SNORD25, SNORD26, SNORD27, SNORD28, SNORD29, SNORD30, SNORD31, SNORD32A, SNORD35B, SNORD42B, SNORD43, SNORD45A, SNORD45B, SNORD45C,
SNORD47, SNORD48, SNORD49A, SNORD49B, SNORD50A, SNORD50B, SNORD54, SNORD56B, SNORD58A, SNORD58C, SNORD59A, SNORD59B, SNORD60, SNORD61, SNORD65, SNORD66, SNORD68, SNORD69, SNORD70, SNORD71, SNORD72, SNORD73A, SNORD80, SNORD81, SNORD82,
SNORD83B, SNORD87, SNORD9, SNORD95, SNORD96A, SNORD99, SNRNP25, SNRNP27, SNRNP35, SNRNP48, SNRNP70, SNRPA, SNRPA1, SNRPB, SNRPB2, SNRPC, SNRPD1, SNRPD2, SNRPE, SNRPF, SNRPG, SNTA1, SNTB2, SNU13, SNUPN,
SNURF, SNW1, SNX1, SNX12, SNX13, SNX14, SNX15, SNX21, SNX24, SNX29, SNX3, SNX32, SNX33, SNX4, SNX6, SNX8, SNX9, SOAT1, SOCS1, SOCS3, SOCS4, SOCS5, SOCS6, SOCS7, SOD1,
SOD2, SOD3, SON, SORBS3, SORD, SORL1, SOS2, SOWAHC, SOWAHD, SOX12, SOX30, SP1, SP110, SP140, SP140L, SP2, SP4, SPA17, SPACA5, SPACA9, SPAG1, SPAG16, SPAG4, SPAG5, SPAG5-AS1,
SPAG7, SPAG8, SPAG9, SPART-AS1, SPAST, SPATA17, SPATA18, SPATA2, SPATA20, SPATA24, SPATA2L, SPATA31G1, SPATA32, SPATA33, SPATA4, SPATA6, SPATA7, SPATC1L, SPATS2, SPATS2L, SPC24, SPCS1, SPCS2, SPCS3, SPECC1L,
SPEF2, SPEN, SPEN-AS1, SPHAR, SPHK1, SPHK2, SPICE1, SPIDR, SPIN1, SPIN2B, SPIN3, SPIN4, SPINDOC, SPINK6, SPINT1, SPINT2, SPIRE1, SPMIP3, SPMIP4, SPN, SPNS1, SPNS3, SPOCK3, SPOP, SPOPL,
SPOUT1, SPPL2A, SPPL2B, SPPL3, SPRED1, SPRED2, SPRING1, SPRTN, SPRY1, SPRY2, SPRY3, SPRYD3, SPRYD4, SPRYD7, SPSB2, SPSB3, SPTA1, SPTAN1, SPTLC1, SPTLC2, SPTLC3, SPTSSA, SPTY2D1, SQLE, SRC,
SRCAP, SRD5A1, SRD5A3, SREBF1, SREBF2, SREK1, SREK1IP1, SRFBP1, SRGAP1, SRGAP3, SRM, SRP14, SRP19, SRP54, SRP68, SRP72, SRPK1, SRPK2, SRPRA, SRR, SRRM1, SRRT, SRSF1, SRSF10, SRSF11,
SRSF2, SRSF3, SRSF4, SRSF6, SRSF8, SRSF9, SRXN1, SS18, SS18L2, SSB, SSBP1, SSBP2, SSBP3, SSH1, SSH2, SSNA1, SSR2, SSR3, SSR4, SSRP1, SSU72, SSX2IP, ST13, ST20, ST20-AS1,
ST20-MTHFS, ST3GAL1, ST3GAL2, ST3GAL3, ST3GAL4, ST3GAL5, ST3GAL6, ST6GAL1, ST6GALNAC2, ST6GALNAC3, ST6GALNAC4, ST6GALNAC6, ST7, ST7-AS1, ST7-AS2, ST7-OT4, ST7L, STAG2, STAG3L2, STAG3L3, STAG3L4, STAM, STAM2, STAMBP, STAMBPL1,
STAP1, STARD10, STARD13, STARD3, STARD3NL, STARD4, STARD5, STARD9, STAT2, STAT3, STAT4, STAT5A, STAU1, STAU2, STEAP3, STEAP4, STEEP1, STIL, STIM2, STIP1, STK11, STK11IP, STK17A, STK25, STK26,
STK32B, STK32C, STK35, STK36, STK38L, STK39, STN1, STPG1, STPG2, STRA13, STRADA, STRN3, STRN4, STT3A, STUB1, STX16, STX16-NPEPL1, STX17, STX18, STX1A, STX3, STX4, STX5, STX6, STX8,
STXBP1, STXBP2, STXBP3, STXBP4, STXBP5, STYX, STYXL1, SUB1, SUCLA2, SUCLG1, SUCLG2, SUCNR1, SUCO, SUDS3, SUFU, SUGCT, SUGP1, SUGP2, SUGT1, SUGT1P1, SULT1A1, SULT1B1, SULT1C4, SULT6B1, SUMF1,
SUMF2, SUMO1, SUMO1P1, SUMO2, SUMO3, SUN1, SUOX, SUPT16H, SUPT3H, SUPT5H, SUPT6H, SUPT7L, SUPV3L1, SURF1, SURF2, SUSD1, SUSD3, SUV39H1, SUZ12, SVBP, SVIL, SWAP70, SWI5, SWT1, SYAP1,
SYCE2, SYCE3, SYF2, SYMPK, SYNCRIP, SYNE1, SYNE3, SYNGR1, SYNGR2, SYNGR4, SYNJ1, SYNJ2BP, SYNJ2BP-COX16, SYNRG, SYS1, SYS1-DBNDD2, SYT11, SYTL1, SYTL3, SYVN1, SZRD1, SZT2, TAAR3P, TAAR5, TAB1,
TAB3, TACC3, TACO1, TACSTD2, TADA1, TADA2A, TADA2B, TADA3, TAF1, TAF10, TAF11, TAF12, TAF13, TAF15, TAF1A, TAF1B, TAF1C, TAF3, TAF4, TAF4B, TAF5, TAF5L, TAF6, TAF6L, TAF7,
TAF8, TAF9, TAF9B, TAFAZZIN, TAMALIN, TAMM41, TANGO6, TANK, TAOK1, TAOK2, TAOK3, TAPBPL, TAPT1, TARBP1, TARBP2, TARDBP, TARP, TARS1, TARS2, TARS3, TAS1R1, TAS2R40, TAS2R60, TASL, TASOR,
TASOR2, TASP1, TATDN1, TATDN2, TATDN3, TAX1BP1, TAX1BP3, TBC1D10A, TBC1D10B, TBC1D10C, TBC1D12, TBC1D13, TBC1D14, TBC1D15, TBC1D16, TBC1D17, TBC1D19, TBC1D20, TBC1D22A, TBC1D22B, TBC1D23, TBC1D24, TBC1D25, TBC1D2B, TBC1D31,
TBC1D32, TBC1D4, TBC1D5, TBC1D7, TBC1D8, TBC1D8B, TBC1D9, TBC1D9B, TBCA, TBCB, TBCC, TBCCD1, TBCD, TBCE, TBCEL, TBK1, TBKBP1, TBL1X, TBL1XR1, TBL2, TBL3, TBP, TBPL1, TCAF1, TCAIM,
TCEA1, TCEAL1, TCEAL3, TCEAL4, TCEAL8, TCEAL9, TCEANC, TCERG1, TCF12, TCF25, TCF3, TCF7, TCF7L2, TCHP, TCN1, TCN2, TCOF1, TCP11L1, TCP11L2, TCTA, TCTN1, TCTN3, TDG, TDP2, TDRD3,
TDRKH, TEC, TECPR1, TECPR2, TECR, TEDC1, TEFM, TEKT4P2, TEKTIP1, TELO2, TEN1, TEN1-CDK3, TENM4, TENT2, TENT4A, TENT4B, TENT5A, TENT5B, TEP1, TEPSIN, TERC, TERF1, TESK1, TESK2, TESMIN,
TESPA1, TEX10, TEX14, TEX261, TEX264, TEX30, TEX41, TEX9, TFAM, TFAP4, TFB1M, TFCP2, TFDP2, TFEB, TFG, TFIP11, TFPT, TFRC, TGDS, TGFA, TGFB1, TGFB3, TGFBRAP1, THADA, THAP1,
THAP10, THAP12, THAP3, THAP4, THAP5, THAP6, THAP7, THAP7-AS1, THAP9, THBD, THBS1, THBS3, THEM4, THEM6, THG1L, THNSL1, THNSL2, THOC2, THOC5, THOC6, THOP1, THRA, THRAP3, THSD1P1, THUMPD1,
THUMPD2, THUMPD3, THYN1, TIA1, TICAM1, TICAM2, TICRR, TIFA, TIGAR, TIGD2, TIGD4, TIGD5, TIGD6, TIGD7, TIMCC, TIMELESS, TIMM10, TIMM10B, TIMM13, TIMM17A, TIMM17B, TIMM21, TIMM22, TIMM23, TIMM29,
TIMM44, TIMM50, TIMM8A, TIMM8B, TIMM9, TIMP1, TINF2, TIPARP, TIPARP-AS1, TIPE1, TIPIN, TIPRL, TIRAP, TJP2, TK1, TLCD1, TLE1, TLE3, TLE5, TLK2, TLN2, TLNRD1, TLR10, TLR3, TLR5,
TLR6, TLR7, TLR8, TLR9, TM2D1, TM4SF1, TM4SF19, TM4SF19-DYNLT2B, TM4SF4, TM6SF1, TM7SF3, TM9SF1, TM9SF3, TMBIM4, TMBIM6, TMC8, TMCC1, TMCC3, TMCO1, TMCO4, TMED1, TMED2, TMED4, TMED5, TMED9,
TMEM101, TMEM102, TMEM106A, TMEM106B, TMEM106C, TMEM107, TMEM109, TMEM117, TMEM120A, TMEM120B, TMEM123, TMEM126A, TMEM126B, TMEM129, TMEM131, TMEM134, TMEM135, TMEM138, TMEM140, TMEM141, TMEM143, TMEM144, TMEM147, TMEM14B, TMEM14C,
TMEM150A, TMEM150B, TMEM160, TMEM161A, TMEM161B, TMEM167B, TMEM168, TMEM169, TMEM17, TMEM170A, TMEM170B, TMEM175, TMEM177, TMEM18, TMEM183A, TMEM183BP, TMEM184B, TMEM184C, TMEM185A, TMEM185B, TMEM186, TMEM191A, TMEM191C, TMEM192, TMEM198B,
TMEM202, TMEM203, TMEM205, TMEM208, TMEM209, TMEM216, TMEM217, TMEM218, TMEM219, TMEM220, TMEM222, TMEM229B, TMEM230, TMEM231, TMEM234, TMEM237, TMEM242, TMEM243, TMEM248, TMEM250, TMEM255B, TMEM256, TMEM256-PLSCR3, TMEM259, TMEM260,
TMEM263, TMEM267, TMEM273, TMEM35B, TMEM38A, TMEM38B, TMEM39B, TMEM41A, TMEM41B, TMEM42, TMEM43, TMEM50A, TMEM50B, TMEM52, TMEM53, TMEM62, TMEM63A, TMEM63B, TMEM63C, TMEM64, TMEM65, TMEM67, TMEM69, TMEM70, TMEM71,
TMEM72-AS1, TMEM80, TMEM86A, TMEM87B, TMEM8B, TMEM9, TMEM91, TMEM94, TMEM97, TMIE, TMLHE, TMOD3, TMOD4, TMPO, TMPPE, TMPRSS11D, TMT1A, TMT1B, TMTC2, TMTC3, TMUB1, TMUB2, TMX2, TMX2-CTNND1, TMX3,
TMX4, TNFAIP1, TNFAIP6, TNFRSF10A, TNFRSF10A-DT, TNFRSF10B, TNFRSF10C, TNFRSF10D, TNFRSF14, TNFRSF1B, TNFRSF9, TNFSF11, TNFSF13, TNFSF14, TNFSF15, TNFSF4, TNFSF8, TNIK, TNIP2, TNKS, TNNI2, TNPO1, TNPO2, TNPO3, TNRC18,
TNRC6B, TNS1, TOB1, TOB2, TOB2P1, TOE1, TOGARAM1, TOM1L2, TOMM20, TOMM20L, TOMM22, TOMM34, TOMM40, TOMM40L, TOMM5, TOMM6, TOMM7, TOMM70, TONSL, TOP1, TOP1MT, TOP2A, TOP2B, TOP3B, TOPBP1,
TOPORS, TOR1A, TOR1AIP2, TOR2A, TOR4A, TOX, TOX4, TP53, TP53BP1, TP53I11, TP53I13, TP53INP1, TP53INP2, TP53RK, TP53TG1, TP63, TPCN1, TPD52L2, TPGS1, TPI1, TPI1P2, TPK1, TPMT, TPPP3, TPR,
TPRA1, TPRG1L, TPRKB, TPRN, TPST2, TPT1, TPX2, TRA2A, TRADD, TRAF1, TRAF2, TRAF3, TRAF3IP2, TRAF3IP2-AS1, TRAF4, TRAF5, TRAF6, TRAF7, TRAIP, TRAK1, TRANK1, TRAP1, TRAPPC1, TRAPPC11, TRAPPC12,
TRAPPC13, TRAPPC2, TRAPPC2B, TRAPPC2L, TRAPPC3, TRAPPC4, TRAPPC6A, TRAPPC6B, TRAPPC8, TRAPPC9, TRDMT1, TREML2, TREML4, TRERF1, TRIAP1, TRIB3, TRIM11, TRIM14, TRIM16, TRIM2, TRIM21, TRIM22, TRIM23, TRIM28, TRIM3,
TRIM32, TRIM33, TRIM37, TRIM4, TRIM41, TRIM44, TRIM45, TRIM46, TRIM5, TRIM52, TRIM55, TRIM56, TRIM59, TRIM61, TRIM65, TRIM68, TRIM7, TRIM72, TRIO, TRIP10, TRIP11, TRIP12, TRIP13, TRIP4, TRIP6,
TRIR, TRIT1, TRMO, TRMT1, TRMT10A, TRMT10B, TRMT10C, TRMT11, TRMT112, TRMT13, TRMT1L, TRMT2B, TRMT44, TRMT5, TRMT61A, TRMT61B, TRMU, TRNAU1AP, TRNT1, TROAP, TRPC4AP, TRPM7, TRPT1, TRPV2, TRRAP,
TRUB1, TRUB2, TSACC, TSC2, TSC22D1, TSEN15, TSEN2, TSEN34, TSFM, TSGA13, TSHZ1, TSHZ3, TSLIG1, TSLIG2, TSLIG3B, TSLIG3C, TSN, TSNARE1, TSNAX, TSNAX-DISC1, TSNAXIP1, TSPAN16, TSPAN17, TSPAN2, TSPAN3,
TSPAN31, TSPAN32, TSPAN4, TSPO, TSPYL1, TSPYL2, TSPYL3, TSPYL4, TSR1, TSR2, TSR3, TSSC4, TSSK6, TST, TSTD1, TSTD2, TTBK2, TTC1, TTC12, TTC13, TTC14, TTC16, TTC19, TTC21B, TTC23,
TTC27, TTC28-AS1, TTC3, TTC31, TTC32, TTC33, TTC38, TTC39B, TTC4, TTC5, TTC8, TTF1, TTF2, TTI1, TTI2, TTK, TTLL1, TTLL11, TTLL12, TTLL3, TTLL5, TTLL7, TTPAL, TTYH2, TUBA1A,
TUBA1B, TUBA1C, TUBB1, TUBB2A, TUBB4B, TUBB6, TUBD1, TUBE1, TUBG1, TUBGCP2, TUBGCP4, TUBGCP5, TUFM, TUFT1, TUG1, TULP2, TULP3, TUT4, TVP23B, TWF1, TWNK, TWSG1, TXK, TXLNA, TXLNB,
TXLNG, TXN, TXN2, TXNDC11, TXNDC12, TXNDC15, TXNDC16, TXNDC17, TXNDC5, TXNL1, TXNL4B, TXNRD2, TYK2, TYROBP, TYSND1, TYW1, TYW1B, TYW2, TYW3, TYW5, U2AF1, U2AF2, U2SURP, UAP1, UBA1,
UBA2, UBA52, UBA6, UBA7, UBAC1, UBALD1, UBALD2, UBAP1, UBAP2, UBASH3B, UBB, UBE2A, UBE2B, UBE2C, UBE2D1, UBE2D3, UBE2D4, UBE2E1, UBE2E2, UBE2E3, UBE2F, UBE2F-SCLY, UBE2G1, UBE2G2, UBE2I,
UBE2J1, UBE2J2, UBE2K, UBE2L6, UBE2O, UBE2Q1, UBE2Q2P1, UBE2R2, UBE2S, UBE2T, UBE2Z, UBE3A, UBE3B, UBE3C, UBE3D, UBE4A, UBE4B, UBFD1, UBIAD1, UBL3, UBL4A, UBL5, UBL7, UBLCP1, UBN1,
UBN2, UBOX5, UBQLN1, UBQLN2, UBQLN4, UBR1, UBR3, UBR5, UBR7, UBTD1, UBTD2, UBTF, UBXN1, UBXN11, UBXN2A, UBXN2B, UBXN4, UBXN6, UBXN7, UBXN8, UCHL3, UCHL5, UCK1, UCK2, UCKL1,
UEVLD, UFC1, UFL1, UFM1, UFSP1, UFSP2, UGCG, UGDH, UGGT2, UHMK1, UIMC1, ULBP1, ULK1, ULK2, ULK3, ULK4, UMODL1, UMPS, UNC119B, UNC13B, UNC13D, UNC45A, UNC79, UNC93B1, UNG,
UNK, UNKL, UNQ6494, UPF1, UPF2, UPF3A, UPF3B, UPK3A, UPP1, UPRT, UQCC1, UQCC2, UQCC3, UQCC6, UQCR10, UQCR11, UQCRB, UQCRBP1, UQCRC1, UQCRC2, UQCRFS1, UQCRH, UQCRQ, URB1, URB1-DT,
URB2, URGCP, URGCP-MRPS24, URM1, UROD, UROS, USB1, USE1, USF2, USF3, USO1, USP10, USP11, USP12, USP13, USP16, USP18, USP19, USP2, USP20, USP21, USP22, USP24, USP27X, USP28,
USP30, USP31, USP33, USP34, USP37, USP39, USP40, USP42, USP45, USP46, USP47, USP49, USP5, USP51, USP53, USP6NL, USP8, USP9X, USPL1, UTP11, UTP14A, UTP15, UTP18, UTP20, UTP23,
UTP25, UTP3, UTP4, UTP6, UTS2B, UVRAG, UXT, VAMP1, VAMP2, VAMP3, VAMP4, VAMP5, VASP, VAT1, VAV1, VAV2, VAV3, VBP1, VCF1, VCF2, VCL, VCP, VCPIP1, VCPKMT, VDAC2,
VDAC3, VEGFA, VENTX, VEZF1, VEZT, VILL, VIPAS39, VIPR1, VIRMA, VIT, VKORC1, VKORC1L1, VMA12, VMA21, VMA22, VMAC, VNN1, VOPP1, VPS11, VPS13A, VPS13B, VPS13D, VPS16, VPS18, VPS25,
VPS26A, VPS28, VPS29, VPS33A, VPS33B, VPS35L, VPS36, VPS39, VPS41, VPS45, VPS4A, VPS4B, VPS50, VPS53, VPS72, VPS8, VPS9D1, VRK1, VRK2, VRK3, VSTM1, VTA1, VTI1A, VTI1B, VWA3B,
VWA5A, VWA8, WAPL, WARS1, WARS2, WAS, WASH2P, WASHC2A, WASHC2C, WASHC3, WASL, WBP1, WBP11, WBP1L, WBP2, WBP2NL, WDCP, WDFY3, WDFY3-AS2, WDFY4, WDHD1, WDR12, WDR13, WDR18, WDR19,
WDR20, WDR24, WDR25, WDR26, WDR31, WDR33, WDR35, WDR36, WDR37, WDR4, WDR41, WDR43, WDR44, WDR45, WDR45B, WDR47, WDR48, WDR49, WDR53, WDR54, WDR59, WDR5B, WDR6, WDR70, WDR73,
WDR74, WDR76, WDR77, WDR81, WDR83, WDR87, WDR89, WDR90, WDR93, WDSUB1, WDTC1, WEE1, WFDC3, WFS1, WHAMM, WHAMMP2, WIPF1, WIPF2, WIPI1, WIPI2, WIZ, WLS, WNK1, WNT2B, WNT5B,
WRAP53, WRAP73, WRN, WSB2, WTAP, WWC2, WWC2-AS2, WWC3, WWOX, WWP1, WWP2, XAB2, XAF1, XBP1, XIAP, XIST, XKR6, XKR9, XPA, XPC, XPNPEP2, XPNPEP3, XPO1, XPO4, XPO7,
XPOT, XPR1, XRCC1, XRCC2, XRCC3, XRCC6, XRN1, XRN2, XRRA1, XTBD1, XXYLT1, XYLB, XYLT1, YAE1, YAF2, YARS1, YARS2, YBX3, YDJC, YEATS2, YIF1A, YIF1B, YIPF1, YIPF2, YIPF4,
YIPF5, YJU2, YJU2B, YKT6, YME1L1, YOD1, YPEL1, YPEL2, YPEL4, YTHDC2, YTHDF1, YTHDF2, YWHAE, YWHAG, YY1, YY1AP1, ZAR1L, ZBED3, ZBED4, ZBED5, ZBED6, ZBED8, ZBED8L, ZBP1, ZBTB10,
ZBTB11, ZBTB14, ZBTB16, ZBTB17, ZBTB18, ZBTB20, ZBTB21, ZBTB24, ZBTB26, ZBTB3, ZBTB33, ZBTB39, ZBTB4, ZBTB40, ZBTB41, ZBTB43, ZBTB44, ZBTB45, ZBTB46, ZBTB47, ZBTB48, ZBTB5, ZBTB6, ZC2HC1A, ZC2HC1C,
ZC3H10, ZC3H11A, ZC3H12C, ZC3H13, ZC3H14, ZC3H18, ZC3H3, ZC3H6, ZC3H7B, ZC3H8, ZC3HC1, ZCCHC10, ZCCHC2, ZCCHC24, ZCCHC3, ZCCHC4, ZCCHC7, ZCCHC9, ZCRB1, ZDHHC12, ZDHHC13, ZDHHC14, ZDHHC16, ZDHHC17, ZDHHC18,
ZDHHC20, ZDHHC21, ZDHHC24, ZDHHC4, ZDHHC5, ZDHHC6, ZDHHC8, ZDHHC9, ZER1, ZFAND1, ZFAND2A, ZFAND2B, ZFAND3, ZFAND4, ZFAND6, ZFAS1, ZFAT, ZFAT-AS1, ZFHX2, ZFHX3, ZFP1, ZFP14, ZFP28, ZFP3, ZFP30,
ZFP36, ZFP41, ZFP62, ZFP64, ZFP69, ZFP69B, ZFP82, ZFP90, ZFPM1, ZFR, ZFTA, ZFTRAF1, ZFX, ZFYVE1, ZFYVE16, ZFYVE19, ZFYVE21, ZFYVE27, ZFYVE28, ZG16B, ZGPAT, ZGRF1, ZHX1, ZHX1-C8orf76, ZHX2,
ZKSCAN1, ZKSCAN2, ZKSCAN3, ZKSCAN4, ZKSCAN5, ZKSCAN7, ZKSCAN8, ZMAT1, ZMAT3, ZMAT5, ZMIZ1, ZMIZ2, ZMPSTE24, ZMYM1, ZMYM2, ZMYM4, ZMYM5, ZMYM6, ZMYND11, ZMYND12, ZNF10, ZNF100, ZNF101, ZNF107, ZNF12,
ZNF121, ZNF124, ZNF132, ZNF133, ZNF134, ZNF136, ZNF138, ZNF14, ZNF140, ZNF141, ZNF142, ZNF143, ZNF146, ZNF155, ZNF16, ZNF160, ZNF165, ZNF169, ZNF17, ZNF174, ZNF175, ZNF18, ZNF180, ZNF181, ZNF182,
ZNF184, ZNF185, ZNF189, ZNF195, ZNF197, ZNF2, ZNF20, ZNF200, ZNF202, ZNF207, ZNF211, ZNF212, ZNF213, ZNF215, ZNF217, ZNF219, ZNF221, ZNF222, ZNF223, ZNF224, ZNF225, ZNF226, ZNF227, ZNF23, ZNF230,
ZNF234, ZNF235, ZNF236, ZNF248, ZNF25, ZNF250, ZNF251, ZNF252P, ZNF252P-AS1, ZNF253, ZNF254, ZNF256, ZNF257, ZNF26, ZNF260, ZNF263, ZNF264, ZNF266, ZNF268, ZNF271P, ZNF273, ZNF274, ZNF275, ZNF276, ZNF277,
ZNF28, ZNF280C, ZNF280D, ZNF281, ZNF282, ZNF283, ZNF284, ZNF292, ZNF296, ZNF3, ZNF300, ZNF302, ZNF304, ZNF317, ZNF319, ZNF32, ZNF321P, ZNF322, ZNF324, ZNF324B, ZNF326, ZNF329, ZNF331, ZNF333, ZNF335,
ZNF337, ZNF33A, ZNF33B, ZNF341, ZNF343, ZNF345, ZNF346, ZNF347, ZNF35, ZNF350, ZNF354A, ZNF354B, ZNF354C, ZNF362, ZNF366, ZNF367, ZNF37A, ZNF37BP, ZNF382, ZNF384, ZNF385A, ZNF391, ZNF394, ZNF395, ZNF396,
ZNF397, ZNF398, ZNF408, ZNF41, ZNF410, ZNF416, ZNF417, ZNF418, ZNF419, ZNF420, ZNF425, ZNF426, ZNF428, ZNF429, ZNF43, ZNF430, ZNF431, ZNF432, ZNF433, ZNF436, ZNF436-AS1, ZNF438, ZNF44, ZNF440, ZNF441,
ZNF442, ZNF443, ZNF444, ZNF446, ZNF45, ZNF451, ZNF460, ZNF461, ZNF467, ZNF468, ZNF470, ZNF471, ZNF473, ZNF473CR, ZNF48, ZNF480, ZNF484, ZNF485, ZNF486, ZNF487, ZNF488, ZNF490, ZNF491, ZNF493, ZNF496,
ZNF497, ZNF500, ZNF501, ZNF503, ZNF503-AS1, ZNF503-AS2, ZNF506, ZNF510, ZNF511, ZNF512, ZNF513, ZNF514, ZNF517, ZNF518A, ZNF518B, ZNF519, ZNF524, ZNF525, ZNF527, ZNF528, ZNF529, ZNF530, ZNF532, ZNF540, ZNF542P,
ZNF543, ZNF544, ZNF546, ZNF547, ZNF548, ZNF549, ZNF551, ZNF552, ZNF555, ZNF557, ZNF559, ZNF559-ZNF177, ZNF561, ZNF562, ZNF563, ZNF564, ZNF565, ZNF566, ZNF567, ZNF568, ZNF569, ZNF57, ZNF570, ZNF571, ZNF572,
ZNF573, ZNF574, ZNF575, ZNF576, ZNF577, ZNF579, ZNF580, ZNF581, ZNF582, ZNF583, ZNF584, ZNF585A, ZNF585B, ZNF586, ZNF587, ZNF589, ZNF593, ZNF594, ZNF595, ZNF596, ZNF597, ZNF598, ZNF600, ZNF605, ZNF606,
ZNF607, ZNF610, ZNF611, ZNF613, ZNF614, ZNF615, ZNF616, ZNF618, ZNF619, ZNF620, ZNF621, ZNF623, ZNF624, ZNF625, ZNF625-ZNF20, ZNF626, ZNF627, ZNF628, ZNF629, ZNF630, ZNF639, ZNF641, ZNF644, ZNF646, ZNF649,
ZNF652, ZNF653, ZNF654, ZNF655, ZNF658, ZNF660, ZNF665, ZNF668, ZNF669, ZNF670, ZNF670-ZNF695, ZNF671, ZNF672, ZNF674, ZNF675, ZNF677, ZNF678, ZNF680, ZNF681, ZNF682, ZNF684, ZNF687, ZNF689, ZNF69, ZNF691,
ZNF692, ZNF696, ZNF697, ZNF7, ZNF70, ZNF700, ZNF701, ZNF702P, ZNF703, ZNF707, ZNF708, ZNF709, ZNF71, ZNF714, ZNF717, ZNF718, ZNF721, ZNF724, ZNF726, ZNF736, ZNF737, ZNF738, ZNF74, ZNF740, ZNF746,
ZNF747, ZNF749, ZNF750, ZNF75A, ZNF76, ZNF761, ZNF763, ZNF764, ZNF765, ZNF766, ZNF768, ZNF77, ZNF770, ZNF772, ZNF773, ZNF774, ZNF775, ZNF776, ZNF778, ZNF780A, ZNF780B, ZNF782, ZNF783, ZNF784, ZNF785,
ZNF786, ZNF787, ZNF788P, ZNF789, ZNF79, ZNF790, ZNF791, ZNF792, ZNF799, ZNF8, ZNF800, ZNF805, ZNF808, ZNF813, ZNF814, ZNF815P, ZNF816, ZNF816-ZNF321P, ZNF823, ZNF826P, ZNF829, ZNF83, ZNF830, ZNF836, ZNF837,
ZNF839, ZNF84, ZNF841, ZNF843, ZNF844, ZNF845, ZNF846, ZNF85, ZNF850, ZNF862, ZNF865, ZNF875, ZNF879, ZNF880, ZNF90, ZNF91, ZNF92, ZNF93, ZNFX1, ZNG1A, ZNG1B, ZNG1C, ZNG1E, ZNHIT1, ZNHIT2,
ZNHIT3, ZNHIT6, ZNRF1, ZNRF2, ZNRF2P2, ZP3, ZPR1, ZRANB2, ZRANB3, ZRSR2, ZSCAN12, ZSCAN16, ZSCAN20, ZSCAN21, ZSCAN22, ZSCAN25, ZSCAN26, ZSCAN29, ZSCAN30, ZSCAN31, ZSCAN32, ZSCAN9, ZSWIM1, ZSWIM2, ZSWIM3,
ZSWIM4, ZSWIM6, ZSWIM7, ZSWIM8, ZUP1, ZW10, ZWILCH, ZWINT, ZXDA, ZXDB, ZYG11B, ZYX, ZZEF1
